GO0010756 positive regulation of plasminogen activation
Homo sapiens, miEAA, miRWalk GO mature

microRNAs (4):
hsa-miR-1-3p, hsa-miR-197-3p, hsa-miR-26b-5p, hsa-miR-335-5p
